Organism: Homo sapiens
Source: Enrichr library Rummagene signatures
Set type: gene sets mined from supplementary tables of open-access papers
Resource: https://rummagene.com/

Labelled up (40):
ABCC4, ABHD2, ADRM1, AKT1, ALDH1A3, ANKH, APPBP2, ARID5B, AZGP1, CCND3, CENPN, DNAJB9, ELL2, ELOVL5, FKBP5, GNAI3, GSR, HERC3, HOMER2, IQGAP2, KRT19, KRT8, LMAN1, MAF, MAP7,
MERTK, NDRG1, NGLY1, PDLIM5, PGM3, PIAS1, PTK2B, RAB4A, RPS6KA3, SEC24D, SPCS3, SRF, STK39, TPD52, UBE2I

Gene set: PMC5364060-NIHMS808256-supplement-supp table1.xlsx-ES Pathway Up - Genes-Androgen Response
Study: PMC5364060
